GO term: mitotic DNA replication initiation
Species: Drosophila melanogaster
Database: Gene Ontology annotations
Description: Any DNA replication initiation involved in mitotic cell cycle DNA replication.
Identifier: GO:1902975
Synonyms: DNA replication initiation involved in mitotic cell cycle DNA replication
Parent terms: is a nuclear cell cycle DNA replication initiation; is a mitotic cell cycle process; part of mitotic DNA replication
Aspect: biological process
Evidence codes: IBA biological aspect of ancestor; IEA electronic annotation

Genes annotated directly (1):
- PolA1 (DNA polymerase alpha subunit 1): involved in, IEA

Genes annotated directly: involved in, IBA (4):
dpa Mcm2 Mcm3 mei-218
